Organism: Homo sapiens
Source: miEAA, NPInter precursor

microRNAs (2):
hsa-mir-6838, hsa-mir-107

microRNA set: DUSP19
